glycerol degradation IV
Mus musculus, MouseCyc, ConsensusPathDB

Genes (6):
- Gpd1 (glycerol-3-phosphate dehydrogenase 1 (soluble))
- Gk2 (glycerol kinase 2)
- Gk (glycerol kinase)
- Gykl1 (glycerol kinase-like 1)
- Gpd2 (glycerol phosphate dehydrogenase 2, mitochondrial)
- Gk5 (glycerol kinase 5)
